GO term: positive regulation of myotube differentiation
Species: Bos taurus
Database: Gene Ontology annotations
Description: Any process that activates, maintains or increases the frequency, rate or extent of myotube differentiation. Myotube differentiation is the process in which a relatively unspecialized cell acquires specialized features of a myotube cell. Myotubes are multinucleated cells that are formed when proliferating myoblasts exit the cell cycle, differentiate and fuse.
Identifier: GO:0010831
Parent terms: is a regulation of myotube differentiation; is a positive regulation of striated muscle cell differentiation
Regulates: positively regulates myotube differentiation
Child terms with annotated genes: positive regulation of skeletal muscle fiber differentiation (1)
Aspect: biological process
Evidence codes: IEA electronic annotation; ISS sequence or structural similarity

Genes annotated directly (2):
- MMP14 (matrix metallopeptidase 14): involved in, IEA; ISS
- MYOG (myogenin): involved in, ISS; IEA

Genes annotated directly: involved in, IEA (4):
PIEZO1, ATP11A, SMYD1, MAML1

Further genes annotated to more specific terms (1):
- CYP26B1 (cytochrome P450 family 26 subfamily B member 1)
